microRNA set: Metabolism of RNA
Species: Homo sapiens
Database: miEAA, miRPathDB Reactome mature

microRNAs (53):
hsa-let-7a-5p, hsa-let-7b-5p, hsa-let-7c-5p, hsa-let-7e-5p, hsa-miR-1-3p, hsa-miR-100-5p, hsa-miR-1180-3p, hsa-miR-1250-5p, hsa-miR-125b-5p, hsa-miR-1260b, hsa-miR-1296-5p, hsa-miR-149-5p, hsa-miR-15b-5p, hsa-miR-16-5p, hsa-miR-17-3p, hsa-miR-186-5p, hsa-miR-18a-3p, hsa-miR-193b-3p, hsa-miR-196a-5p, hsa-miR-218-5p, hsa-miR-221-3p, hsa-miR-222-3p, hsa-miR-296-3p, hsa-miR-30a-5p, hsa-miR-324-3p,
hsa-miR-324-5p, hsa-miR-331-3p, hsa-miR-361-5p, hsa-miR-376a-2-5p, hsa-miR-378a-3p, hsa-miR-423-3p, hsa-miR-4477a, hsa-miR-4482-3p, hsa-miR-450a-5p, hsa-miR-4536-3p, hsa-miR-484, hsa-miR-505-3p, hsa-miR-505-5p, hsa-miR-517a-3p, hsa-miR-517b-3p, hsa-miR-517c-3p, hsa-miR-615-3p, hsa-miR-6506-3p, hsa-miR-652-3p, hsa-miR-6744-5p, hsa-miR-7159-3p, hsa-miR-744-5p, hsa-miR-760, hsa-miR-877-3p, hsa-miR-877-5p,
hsa-miR-92a-3p, hsa-miR-935, hsa-miR-99a-5p
